PRDM1 (PR/SET domain 1)
Homo sapiens, DoRothEA

Confidence scale: A (highest, curated) to E (lowest, predicted from motifs or co-expression)

Confidence C, negative mode of regulation (2):
CIITA, MYC

Confidence C, positive mode of regulation (40):
TNIK, AOAH, ARHGAP26, ERG, OLR1, SLC37A1, PAQR5, DLG2, IFIT2, TEAD1, EVI5L, FXR2, NR3C1, PLXNA2, ARAP2, MBNL3, KCNK1, FSTL5, APOL2, LGR4, IL18, CRISPLD1, IL24, ZSCAN31, NFIX,
S100A16, TNFSF8, LMO7, ANO10, MYO1E, PRKCH, ZHX1, ZFP36L1, ACSS2, DMD, MID1, CRYBG1, PCNA, CREB1, MECOM
